microRNA set: Sh3d19
Species: Mus musculus
Database: miEAA, miRTarBase mature

microRNAs (6):
- mmu-miR-17-5p
- mmu-miR-19b-3p
- mmu-miR-24-3p
- mmu-miR-26a-5p
- mmu-miR-301b-3p
- mmu-miR-425-5p
